Otx2 (orthodenticle homeobox 2)
Mus musculus, ChIP-Atlas target genes

Method: ChIP-seq peaks within 1 kb of the transcription start site, averaged over public experiments; at most 1,000 genes are listed

Genes ranked by mean peak score (1000):
Cdk12, Denr, Qrich1, Wdr77, Atp5pb, Rbm39, Styxl1, Mdh2, Scamp5, Kmt2a, Mapk14, Ireb2, Akap11, Eif4a3, Mcts2, Mrpl28, Psmd5, Ube2d3, Banp, Ercc6l2, Arf3, Dnajb4, Hspa4, Rraga, Fubp1,
Dhx32, Abcf2, Srek1, Surf6, Naa35, Stk11ip, Eif5a2, Zfp623, Tigd2, Supt5, Rspry1, Psme3ip1, Phc2, Calr3, 1700030K09Rik, Micos10, Rabl3, Gtf2e1, Stxbp4, Cox11, Pou2f1, Polr3k, Ankfy1, Zzz3, Eif1ad,
Banf1, Gtf2ird1, Golm2, Zfp960, Nsun3, Homer3, Herc1, Khsrp, Dhrs3, Smarca5, Nfkbiz, Zbtb2, Mms22l, Npepps, Stk38, Marchf7, Ell2, Adnp, Rps19, 2610528J11Rik, Btbd10, Idh1, Mphosph8, Polr2e, Efs,
Cpsf6, N4bp2l2, Epb41l5, Mtf2, Sde2, Adgrv1, Edrf1, Arfip1, Myo10, Zkscan2, Tspan17, Sfi1, Ttc41, Hsp90b1, Lsm14a, Frzb, Tomm20, Thap4, Zscan22, Puf60, Rpl7a, Med22, Atp5mj, Lpxn, Cstf3,
Sap30bp, Recql5, Zfp91, Ifrd2, Nudt13, Slc25a11, Rnf167, Wdr6, Lima1, Hscb, Chek2, Phf23, Kazald1, Uhrf2, Drosha, 6030458C11Rik, Gm5165, Zcchc14, Myef2, Uspl1, Tprg1l, Creld2, Alg12, Ddhd2, Acaa1a,
Nudt1, Mettl8, Dcaf17, Rnh1, Ing2, Clec12a, Il18, Bco2, Virma, Tlk2, Npc1, Eif5, Pcyt1b, Tmem47, Hip1, Gpx1, D1Pas1, Ccdc126, Mib2, Mrps28, Spmip8, Med16, Anp32e, Get4, Arl15,
Spdl1, Aip, Ankrd40, Ttc14, Lrrn2, Insr, Arnt, Porcn, Yod1, Zfp574, Msi1, Smim10l1, Ppard, Tma7, Ccdc51, Stk38l, Ppp4r3b, Myd88, Hvcn1, Zmym4, Ska2, Prr11, Zfp180, Spsb3, Nubp2,
Lmln, H4f16, Mymx, Ssbp4, Plin3, Srsf10, Fbxo15, Xxylt1, Prss48, Wdr27, 1600012H06Rik, Alpl, Inppl1, Ptrhd1, Cenpo, Gjc1, Mrps14, Nup153, Mindy4, Naa38, Cyb5d1, Sp1, Kdm2b, Mob1a, Tubgcp5,
Mfsd8, Ccdc194, Asxl1, Zcrb1, Pphln1, Rab43, Nup58, Caprin2, Rps3a1, Cwc25, Coq9, Ciapin1, Zfp658, Trappc2, Riok2, Ofd1, Upf3a, Fam76a, Tmem209, Ssmem1, Phyhd1, Ncoa4, Shroom3, Tmem134, Mbd6,
Stag3, Stk35, Hnrnph1, Gm51425, Ptgr2, Nanog, Mmut, Cenpq, Pafah1b3, Tomt, Lamtor1, Nifk, Srsf11, Lrrc40, Lamp1, Dennd2a, Trim35, Rbpj, Pnpla6, Mllt6, Map3k7, Ndufaf3, Zfp386, Krr1, Drg1,
Rnf4, Rps7, Nptn, Rnpc3, Dynll1, 2410137M14Rik, Septin7, Irf2bpl, Slc45a3, Tmem218, Uqcrq, Ifitm1, Slc1a5, Fgd4, Abhd18, Prrt3, Plekhb1, Rpia, Gba1, Smim7, Dgke, Nfyc, Gpc2, Rbm14, Gm21992,
Mzf1, Gdf5, Zfp317, Polr1has, Snrpd3, Gucd1, Vps28, Zyg11b, BC107364, Atf7, Zfp566, Pikfyve, Slc35b1, Cox7a2l, Dynlt2a2, Dynlt2a3, Glcci1, Slc25a4, Gas1, Pbld2, Hnrnph3, Tcf25, Crebzf, Lrpap1, Zfp428,
Fam135a, Utp3, Trim59, 4833439L19Rik, Tmco1, Nop14, Grk4, Tysnd1, Tcte3, Rab6a, Cdc5l, G2e3, Nufip2, Nktr, Vdac3, Rbm26, Rc3h2, Polr1h, Poc5, Dazap1, Hdac2, Tomm7, Prdx1, Apbb1, Ptpn4,
Gpr19, Lta4h, Tmem143, Syngr4, Huwe1, Kbtbd3, Aasdhppt, Mob1b, Tnrc6b, Tmem154, B4galt1, Armcx1, Cul5, Rundc3a, Siva1, Rfx1, Kmt2c, Cs, Cmklr2, Asph, St3gal2, Prdm10, Tzmp1, Map3k12, Ermardl2,
Thada, Psmb2, Cep170b, Cep85, Uba2, Eif4a1, Ermardl1, Rnf5, Trp53bp1, Lrch4, Pop7, Snrpc, Mettl3, Aftph, Tjp2, Actr1a, Ksr2, Tpmt, Kdm1b, Tmem203, Ndor1, Rbm4b, Icmt, Rmi1, Hnrnpk,
Zfp513, Dusp6, Relch, Pign, Stil, Sec23ip, Tcf3, Ramac, Rab38, Rps23rg1, Kif18a, Slc39a14, Slc38a9, Sertad3, Tstd1, Rpl10a, Rab33b, Ankhd1, Cdkn1a, Chmp2a, Zfp622, Srsf1, Zbtb40, Spp1, Ermard,
Donson, Klhl18, Kif9, Haspin, Alg8, Micu2, Med6, Map1b, Mafb, Cox6b2, Med23, Trim11, Rmnd5b, Ryr2, Prcc, Mars1, Pigo, Cltc, Dbr1, A2m, Trim24, Sf3a2, Plekhj1, Hells, Zfand3,
Dars1, Hsbp1, Zfp78, H2bc4, H2ac6, Add1, Odc1, Men1, Seh1l, Rpusd1, Chtf18, Naa50, Atp6v1a, Erich1, Hlf, Rnf212b, Thyn1, Abca4, Ints6, Psma1, Myh10, Slc5a6, Atraid, Ctbp2, Emc7,
Crem, Rtn4, Etfa, Fsbp, Actn2, Dhx8, Zmym3, Ccdc63, Tas1r1, Ints12, Gstcd, Zfp609, Dlc1, 4930447C04Rik, Mterf1a, Fbxo27, Etfrf1, Dnai7, Acad8, Clasp1, Rpl9, Lias, Ssbp1, Ptpru, Ahctf1,
Scaf4, Cbl, Thap7, Abi2, Smg5, Ints9, Hmbox1, Zfp280d, Zfp689, Atf2, Mbtps1, Eif4e1b, Sspn, Pcbp1, Kctd7, Gm3173, Pcmtd1, Ctnnb1, Sft2d1, Unc119, Nol9, Slc7a3, Dzip3, Cip2a, Tmeff1,
Galk2, Cops2, Dnai4, Slc3a2, Mier1, Amn1, Dnajb12, Nrf1, Kctd19, Leprot, Psmg1, Pip4p2, Ube2z, Hspa9, Foxh1, Ncoa2, Zmynd19, Pkm, Enkd1, 4933405L10Rik, Prkar1b, Dnaaf5, Ppp1r9a, Trp53bp2, Cdk19,
Cbx5, Maz, Heatr1, Gm38396, Phf13, Srsf2, Mfsd11, Clba1, Pemt, Susd6, Matr3, Zfp13, Cul3, Tpp1, Eef1a1, Itgb8, Mcfd2, Mterf1b, Imp4, Vma22, Ppp2ca, Bclaf1, Pcnx3, Map3k11, Pcdhgc4,
Tpr, Odr4, Pipox, Dhrs7b, Psph, Cct6a, Vps18, Hck, Cdipt, Spr, Rpl26, Sall2, Itfg2, Egln2, Yif1b, Dut, Ccz1, Megf8, Zfp512b, Dguok, Prcp, Chuk, Luc7l2, Ybx1, Spsb4,
Mettl16, Rictor, Grcc10, Ubb, Zfp605, Ndufa12, Dedd, Cdiptos, Pih1d1, Lrrc36, Aldh16a1, Tspan9, Csrp1, Mad2l1, Fam219a, Dnai1, Gid8, Abhd8, Phc1, Ggnbp2, Magi1, Hmga1b, Hmga1, Alkbh5, Bod1l,
Prickle1, Tecr, Pcif1, Ptbp1, Rims3, Mlf2, Ube2e3, Polr3b, Pcca, Dcp1a, Kpna2, Hddc3, Zdhhc17, Zkscan5, Pcnt, Rfesd, Rad54l, Fbxl20, Lman2, Osbpl2, H4c12, Naaa, Csde1, L3mbtl2, Zfp97,
Desi2, Slc25a1, Jmjd1c, Mtmr9, Kat6b, Fbxo11, Ubxn7, Ift74, Polr2b, Noa1, Tnip2, Rhobtb3, Trim2, Tbc1d32, Npm1, Cops3, Pou5f1, Yeats2, Dido1, Os9, Arhgef17, Gm3696, Ranbp3, Cfl1, Hmgb2,
Cic, Rptor, Gtf2a1, Lrif1, Kif2a, Dffa, Polr1b, Gps2, Cenpu, Oga, H4c9, Msrb2, Snx18, Asf1b, Pym1, Plekhg1, Cfap44, Rab3ip, Ddias, Coq8a, Zfyve19, Rpf1, Dnajc17, Vmn2r12, Ube2i,
Otub2, Flcn, Hbp1, H2ac25, Prex1, Rbks, Babam2, Cpz, Srrt, Kmt2d, Tab1, Zdhhc5, Cnot6l, Slc39a9, Erh, Chmp5, Bag1, Bcl9, Zfp9, Ostc, Gapdh, Trip4, Pibf1, Dis3, Atg10,
Rnf10, Prkrip1, Mad2l1bp, Smarcd2, Caprin1, Wwc2, Phf5a, Aco2, Vmp1, Ptrh2, Zfp286, Rab7, Txnl4b, Dhx38, Gripap1, Galnt16, Cep120, Rsrp1, H4c1, Numa1, Phf12, Morf4l1, Trrap, Tmem191, Zc3h6,
Cst3, Ccdc110, Bcar3, Kdm3a, Kcnmb2, Eci2, Eif5a, Arhgap28, Acin1, Gm3558, Arl2bp, Zfp946, Ubr5, Ssh2, Supt16, Dclre1b, Ap4b1, H3c1, Cd9, Mcts1, Prickle2, Cimap3, Nbeal1, Sap18b, Sap18,
H4c18, 1700123O20Rik, Cdc14b, Arhgap32, Sema4c, Mettl25b, Isg20l2, Ino80c, Zfp62, Sac3d1, 2010003K11Rik, Slc30a6, Clcn2, Tspyl1, Med13, Zfp791, Capn1, Rps28, Ndufa7, Gpbp1, Rif1, Fzd6, Entrep3, Pprc1, Ino80,
Tbc1d14, Ptges3, Rgs20, Mcf2l, Mrpl34, Fnbp4, Ccar2, Pfdn1, Zfp523, Kin, Atp5f1c, Utp6, Thoc3, Ncaph2, Lmf2, Ctcf, Rpl12, Lrsam1, Exo5, Prdm4, Zfp53, Atxn7l2, Crlf3, Rac1, Sec61b,
Alg2, Mapkapk2, Kmt5c, Pnn, Scg3, Tfrc, Malsu1, Prkn, Pacrg, Prepl, Camkmt, Atad1, Rnf11, Nkx3-1, Mapk8, Rps6, Dad1, Abhd4, Cipc, Ccdc71, Ezh2, Wfs1, H2-T24, Usp53, Akap13,
Tmem183a, Sgms1, Zfp444, Inpp5k, Ap1g1, Msra, Ptprs, Hgh1, Srrm2, Siral2, Yy1, Actr1b, Gpr21, Snx11, Nsun4, Fdxacb1, Cfap68, Tril, Arx, Ubr3, Mpv17l2, Cyrib, Trim71, Ikbip, Apaf1,
Zfp687, Ing1, Dctn1, U2af2, Glce, Zbtb22, Klhdc8b, Rpl22, Sec63, Rbm25, Zfp1, Fxn, Tmem201, Chaf1a, Chfr, Snrnp70, Nhsl1, Tef, Ssbp2, Trim6, Snx12, Snx15, C2cd2l, Abi1, Scrn2,
Dctn2, Slc15a4, Kctd5, Nabp2, Larp4b, Ccne2, Fam53c, Faap20, Nsmce3, Fem1b, Kbtbd8, Hnrnph2, Gla, Zfp972, Agl, Zzef1, Mga, Cyb5d2, Slx4ip, Pradc1, Ppig, Mkks, Cct7, Oplah, Csk,
Hnrnpr, Dmtn, Ythdf2, Diaph3, Tcea1, Kdm4a, Sil1, Nup205, H4c11, Smpd3, Fyco1, Zfp1008, Ubap2l, Ltap1, Phyhipl, Mrtfb, Cnot3, Aak1, Zfp219, Snapc5, Bag6, Abca3, Abca17, Wwox, Chchd3,
Marchf6, Scg2, Synm, Ccdc174, Amt, Vcl, Nek2, Gsc2, Clu, Dnajc27, Pafah2, Ywhag, Dpy30, Cnot10, Alad, Bambi, Mrps23, Gadd45g, Glul, Rapgef6, Plekhg2, Camk2d, Wbp4, Elf1, Katna1,
Oas1g, Grb2, Atxn2l, Zfp788, Mepce, Lrba, Ric8b, Psmd11, Ccdc171, Slc35e3, Gm3667, Laptm4a, Cox16, Scd2, Sp2, Cep41, Vps4b, Leng8, Rfx4, Mbd3, Ankrd10, Ddrgk1, Tmem135, Fzd4, Zfp998,
Zcwpw1, Smarca4, Atp6v1f, Usp47, Nup50, Cfap298, Zfp819, Park7, Scamp3, Mknk2, Tmem9, Igfbp2, Tpd52, Slc39a4, Nsd3, Knl1, Kcnb1, Gabpb2, Hjurp, A730008H23Rik, Ufl1, Myadml2, Dnal4, Efemp1, Cluh
